# P00037 Ionotropic glutamate receptor pathway

Organism: Mus musculus
Source: miEAA, miRWalk Pathways mature

microRNAs (30):
mmu-miR-451a, mmu-miR-297a-5p, mmu-miR-30e-5p, mmu-miR-219a-5p, mmu-miR-148b-3p, mmu-miR-190a-5p, mmu-miR-136-5p, mmu-miR-152-3p, mmu-miR-124-3p, mmu-miR-148a-3p, mmu-miR-758-3p, mmu-miR-541-5p, mmu-miR-19b-3p, mmu-miR-223-3p, mmu-miR-145a-5p, mmu-miR-425-5p, mmu-miR-26a-5p, mmu-miR-9-5p, mmu-miR-7b-5p, mmu-miR-15a-5p, mmu-miR-324-3p, mmu-miR-362-5p, mmu-let-7b-5p, mmu-miR-149-5p, mmu-miR-34b-5p,
mmu-miR-122-5p, mmu-miR-301b-3p, mmu-miR-181a-5p, mmu-miR-24-3p, mmu-miR-340-5p
